Organism: Sus scrofa
Source: Gene Ontology annotations
Aspect: biological process
Evidence codes: IEA electronic annotation

Genes annotated directly (3):
- OTUD6A (OTU deubiquitinase 6A): involved in, IEA
- YOD1 (YOD1 deubiquitinase): involved in, IEA
- ZRANB1 (zinc finger RANBP2-type containing 1): involved in, IEA

GO term: protein K29-linked deubiquitination
A protein deubiquitination process in which a K29-linked ubiquitin chain, i.e. a polymer of ubiquitin formed by linkages between lysine residues at position 29 of the ubiquitin monomers, is removed from a protein.
Identifier: GO:0035523
Synonyms: protein K29-linked deubiquitinylation; protein K29-linked deubiquitylation
Parent terms: is a protein deubiquitination
